Organism: Homo sapiens
Source: Harmonizome dataset CTD Gene-Chemical Interactions
Set type: chemical
Association: gene-chemical associations by manual literature curation
Measurement: association by literature curation

Genes (15):
AKT1, MYC, CREB1, CCND1, BCL2, NFKBIA, MAPT, CASP3, GSK3B, MAPK3, MAPK8, MAPK9, MAPK1, LGALS3, TP53

Set: 4-benzyl-2-methyl-1,2,4-thiadiazolidine-3,5-dione
Link: http://ctdbase.org/detail.go?type=chem&acc=C494356
